Gene set: Human bocavirus isolate SH1 VP2
Species: Homo sapiens
Database: Enrichr library Virus-Host PPI P-HIPSTer 2020
Set type: human proteins that interact, or are predicted to interact, with a virus or viral protein
Resource: http://phipster.org/

Genes (18):
STAT1, AP2A1, SRC, YWHAB, ATM, YWHAQ, YWHAE, CD8A, NPM1, YWHAG, STAT3, SFN, YWHAZ, BRCA1, FN1, GRB2, CTNNB1, YWHAH
